Organism: Saccharomyces cerevisiae S288C
Source: Saccharomyces Genome Database phenotype annotations

Genes whose perturbation gives this phenotype (3):
- PSO2 (DNA cross-link repair protein PSO2): unspecified, classical genetics, UV irradiation PMID:3325742
- RNR4 (ribonucleotide-diphosphate reductase subunit RNR4): unspecified, classical genetics, UV irradiation PMID:3325742
- REV3 (DNA-directed DNA polymerase): unspecified, classical genetics, UV irradiation PMID:3325742

Phenotype: mitochondrial rho- mutation frequency: increased (methoxsalen)
Parent terms: is a mitochondrial rho- mutation frequency: increased
